Organism: Canis lupus familiaris
Source: Gene Ontology annotations
Aspect: biological process
Evidence codes: IBA biological aspect of ancestor; IEA electronic annotation

Genes annotated directly (3):
- DGAT2: involved in, IBA; IEA
- DGKG: involved in, IBA; IEA
- DGKK: involved in, IBA; IEA

Genes annotated directly: involved in, IEA (4):
- DGAT1
- DGKA
- DGKE
- DGKQ

Further genes annotated to more specific terms (7):
MOGAT1, MOGAT2, PLA2G15, AADAC, APOA2, DAGLA, DAGLB

GO term: diacylglycerol metabolic process
The chemical reactions and pathways involving diacylglycerol, a glyceride in which any two of the R groups (positions not specified) are acyl groups while the remaining R group can be either H or an alkyl group.
Identifier: GO:0046339
Synonyms: diacylglycerol metabolism; diglyceride metabolism
Parent terms: is a acylglycerol metabolic process
Child terms with annotated genes: diacylglycerol biosynthetic process (4); diacylglycerol catabolic process (4)
